MP_HIGH_MEAN_ERYTHROCYTE_CELL_NUMBER
Mus musculus, MSigDB 2026.2.Mm, Mammalian Phenotype Ontology

greater than average numbers of red blood cells

Exact source: MP:0002593

Members (5):
Agtr1a, Epas1, Slc11a2, Blvra, Kit
